Toll and Imd signaling pathway
Drosophila melanogaster, FlyEnrichr library KEGG 2019

Set type: genes taking part in a curated pathway

Genes (65):
Ank, Ank2, Atf-2, ben, BomS1, BomS2, BomS3, bsk, cact, casp, CecA1, CecA2, Def, Diap2, Dif, dl, DptA, Dredd, Drs, Dso1, Duox, eff, Fadd, GNBP1, GNBP3,
grass, hep, IKKbeta, imd, Jra, kay, key, lic, Mekk1, modSP, Myd88, nec, p38a, p38b, p38c, PGRP-LB, PGRP-LC, PGRP-LE, PGRP-LF, PGRP-SA, PGRP-SC1a, PGRP-SC1b, PGRP-SC2, PGRP-SD, pirk,
pll, psh, Rel, slmb, SPE, sphinx2, spirit, spz, Tab2, Tak1, Takl1, Takl2, Tl, tub, Uev1A
